Organism: Homo sapiens
Source: miEAA, miRBase Seed family mature

microRNAs (1):
- hsa-miR-6799-5p

microRNA set: GGGAGGU
